medulla oblongata ventricular layer
Mus musculus, Alliance of Genome Resources curated wild-type expression

Identifier: EMAPA:32851
Parent terms: is a hindbrain ventricular layer; part of medulla oblongata lateral wall
Child terms with annotated genes: medulla oblongata alar plate ventricular layer (129); medulla oblongata basal plate ventricular layer (351)
Aspect: anatomical structure
Further genes annotated only to more specific terms: 364

Genes expressed here (18):
- Chd7 (chromodomain helicase DNA binding protein 7): (TS22, RNA in situ) PMID:16207732; (TS20, RNA in situ) PMID:16207732
- Enpp2 (ectonucleotide pyrophosphatase/phosphodiesterase 2): (TS21, RNA in situ) PMID:17366625
- Eps15 (EGFR pathway substrate 15): (TS24, RNA in situ) PMID:7566980; (TS22, RNA in situ) PMID:7566980
- Extl3 (exostosin-like glycosyltransferase 3): (TS20, RNA in situ) PMID:15246697
- Gsx1 (GS homeobox 1): (TS21, RNA in situ) PMID:25224259
- Hes3 (hes family bHLH transcription factor 3): (TS20, RNA in situ) PMID:9152013
- Inka2 (inka box actin regulator 2): (TS22, RNA in situ) PMID:26292052
- Kirrel2 (kirre like nephrin family adhesion molecule 2): (TS20, RNA in situ) PMID:15927725; (TS20, immunohistochemistry) PMID:15927725
- Naa25 (N(alpha)-acetyltransferase 25, NatB auxiliary subunit): (TS20, immunohistochemistry) PMID:22101279
- Olig1 (oligodendrocyte transcription factor 1): (TS21, RNA in situ) PMID:10719889; (TS22, RNA in situ) PMID:10719889
- Olig2 (oligodendrocyte transcription factor 2): (TS21, RNA in situ) PMID:10719889; (TS22, RNA in situ) PMID:10719889
- Pax3 (paired box 3): (TS21, RNA in situ) PMID:2022185; (TS20, RNA in situ) PMID:2022185
- Pcna (proliferating cell nuclear antigen): (TS20, immunohistochemistry) PMID:22101279
- Pdgfra (platelet derived growth factor receptor, alpha polypeptide): (TS25, RNA in situ) PMID:9763477
- Sox1 (SRY (sex determining region Y)-box 1): (TS20, immunohistochemistry) PMID:22101279
- Sox3 (SRY (sex determining region Y)-box 3): (TS20, immunohistochemistry) PMID:22101279
- Trim9 (tripartite motif-containing 9): (TS23, RNA in situ) PMID:11960705; (TS22, RNA in situ) PMID:11960705
- Wwox (WW domain-containing oxidoreductase): (TS20, immunohistochemistry) PMID:15026124
